# congenital bile acid synthesis defect 1

Organism: Danio rerio
Source: Alliance of Genome Resources disease annotations
Evidence codes: IEA electronic annotation

A congenital bile acid synthesis defect characterized by progressive cholestatic liver disease, giant cell hepatitis, malabsorption of fat and fat-soluble vitamins, increased serum bilirubin and decreased serum cholesterol that has material basis in homozygous or compound heterozygous mutation in the HSD3B7 gene on chromosome 16p.

Associated genes (1):
- hsd3b7 (hydroxy-delta-5-steroid dehydrogenase, 3 beta- and steroid delta-isomerase): implicated via orthology, IEA based on HSD3B7 (Hsa)

Identifier: DOID:0111071
Synonyms: 3-beta-hydroxy-delta-5-C27-steroid oxidoreductase deficiency; CBAS1; Congenital Bile Acid Synthesis Defect Type 1 (CBAS1); deficiency of 3-beta-hydroxy-delta-5-C27-steroid oxidoreductase; HSD3B7-RELATED CONDITION
Parent terms: is a congenital bile acid synthesis defect
